Organism: Homo sapiens
Source: miEAA, miRTarBase mature

microRNAs (5):
hsa-miR-1-3p, hsa-miR-130b-5p, hsa-miR-185-5p, hsa-miR-195-5p, hsa-miR-26a-5p

microRNA set: COPB1
